ADP-glucose pyrophosphatase activity
Bos taurus, Gene Ontology annotations

Catalysis of the reaction: ADP-glucose + H2O = AMP + glucose-1-phosphate.

Identifier: GO:0080042
Synonyms: ADP-glucose pyrophosphohydrolase activity
Parent terms: is a ADP-sugar pyrophosphatase activity
Aspect: molecular function
Evidence codes: IEA electronic annotation; ISS sequence or structural similarity

Genes annotated directly (1):
- NUDT14 (nudix hydrolase 14): enables, ISS; IEA
